Organism: Homo sapiens
Source: miEAA, GO Annotations indirect mature

microRNAs (185):
hsa-miR-4728-5p, hsa-miR-6876-5p, hsa-miR-215-5p, hsa-miR-597-3p, hsa-miR-597-5p, hsa-miR-6825-5p, hsa-miR-4476, hsa-miR-25-3p, hsa-miR-6759-5p, hsa-miR-7157-5p, hsa-miR-6727-3p, hsa-miR-4779, hsa-miR-619-5p, hsa-miR-6772-3p, hsa-miR-374a-3p, hsa-miR-193b-3p, hsa-miR-423-5p, hsa-miR-362-3p, hsa-miR-877-3p, hsa-miR-3908, hsa-miR-548h-3p, hsa-miR-4514, hsa-let-7c-5p, hsa-miR-663a, hsa-miR-3622a-5p,
hsa-miR-885-3p, hsa-miR-6873-3p, hsa-miR-579-3p, hsa-miR-501-3p, hsa-miR-216b-5p, hsa-miR-4748, hsa-miR-124-3p, hsa-miR-766-5p, hsa-miR-484, hsa-miR-122-3p, hsa-miR-6077, hsa-let-7f-5p, hsa-miR-5089-5p, hsa-miR-6895-3p, hsa-miR-130b-5p, hsa-miR-4768-5p, hsa-miR-6785-5p, hsa-miR-548ac, hsa-miR-423-3p, hsa-miR-216a-3p, hsa-miR-23b-5p, hsa-miR-505-3p, hsa-miR-6729-3p, hsa-miR-2117, hsa-miR-514b-5p,
hsa-miR-6748-5p, hsa-miR-627-3p, hsa-miR-513c-3p, hsa-miR-4756-5p, hsa-miR-548bb-3p, hsa-miR-6758-5p, hsa-miR-6894-5p, hsa-miR-500a-5p, hsa-miR-128-3p, hsa-miR-6883-5p, hsa-miR-186-5p, hsa-miR-1296-5p, hsa-miR-92a-3p, hsa-miR-4464, hsa-miR-4510, hsa-miR-3173-3p, hsa-miR-548d-3p, hsa-miR-4423-3p, hsa-miR-4448, hsa-miR-6888-3p, hsa-miR-3185, hsa-miR-93-5p, hsa-miR-3179, hsa-miR-513c-5p, hsa-miR-329-5p,
hsa-miR-4717-3p, hsa-miR-18a-5p, hsa-miR-6747-3p, hsa-miR-5003-3p, hsa-miR-592, hsa-miR-4692, hsa-miR-548z, hsa-miR-6817-3p, hsa-miR-3616-5p, hsa-miR-3916, hsa-miR-425-5p, hsa-miR-16-5p, hsa-miR-5582-5p, hsa-miR-4709-3p, hsa-miR-664a-3p, hsa-miR-513a-3p, hsa-miR-519b-3p, hsa-miR-30a-5p, hsa-miR-34a-5p, hsa-miR-329-3p, hsa-miR-299-3p, hsa-miR-3125, hsa-miR-6853-5p, hsa-miR-146a-5p, hsa-miR-4722-3p,
hsa-miR-593-3p, hsa-miR-4736, hsa-miR-144-3p, hsa-miR-3133, hsa-miR-4739, hsa-miR-519a-3p, hsa-miR-3202, hsa-miR-1976, hsa-miR-6133, hsa-miR-519c-3p, hsa-miR-4310, hsa-miR-4722-5p, hsa-miR-3664-5p, hsa-miR-885-5p, hsa-miR-6793-5p, hsa-miR-6129, hsa-miR-5197-3p, hsa-miR-5696, hsa-miR-3120-3p, hsa-miR-615-3p, hsa-miR-3617-3p, hsa-miR-3928-3p, hsa-miR-6729-5p, hsa-miR-7150, hsa-miR-6833-3p,
hsa-let-7b-5p, hsa-miR-6797-5p, hsa-miR-3606-3p, hsa-miR-7106-5p, hsa-miR-6506-5p, hsa-let-7a-5p, hsa-miR-6127, hsa-miR-4803, hsa-miR-361-3p, hsa-miR-4649-5p, hsa-miR-6818-3p, hsa-miR-1295b-3p, hsa-miR-1207-5p, hsa-miR-6859-5p, hsa-miR-6809-3p, hsa-miR-573, hsa-miR-4268, hsa-miR-4311, hsa-miR-6835-3p, hsa-miR-6130, hsa-miR-31-5p, hsa-miR-23a-5p, hsa-miR-192-5p, hsa-miR-1247-3p, hsa-miR-409-3p,
hsa-miR-6856-5p, hsa-miR-4533, hsa-miR-3120-5p, hsa-miR-3184-5p, hsa-miR-1249-5p, hsa-miR-4753-3p, hsa-miR-664b-3p, hsa-miR-5197-5p, hsa-miR-4668-5p, hsa-miR-6820-5p, hsa-miR-149-5p, hsa-miR-765, hsa-miR-3681-3p, hsa-miR-1226-3p, hsa-miR-889-3p, hsa-miR-1-3p, hsa-miR-4286, hsa-miR-224-5p, hsa-miR-93-3p, hsa-miR-4795-5p, hsa-miR-7110-3p, hsa-miR-98-5p, hsa-miR-145-5p, hsa-miR-4763-3p, hsa-miR-1298-5p,
hsa-miR-7154-3p, hsa-miR-580-5p, hsa-miR-26b-5p, hsa-miR-1321, hsa-miR-7847-3p, hsa-miR-500b-3p, hsa-miR-335-3p, hsa-miR-1252-5p, hsa-miR-149-3p, hsa-miR-6891-5p

microRNA set: 3'-5' DNA helicase activity (GO:0043138)
